columnar/cuboidal epithelial cell development (GO:0002066)
Mus musculus, miEAA, GO Annotations indirect mature

microRNAs (5):
- mmu-miR-466d-5p
- mmu-miR-466i-5p
- mmu-miR-466k
- mmu-miR-466l-5p
- mmu-miR-690
